microRNA set: TRNT1
Species: Homo sapiens
Database: miEAA, NPInter mature

microRNAs (15):
hsa-miR-23b-3p, hsa-miR-4305, hsa-miR-130a-3p, hsa-miR-891b, hsa-miR-890, hsa-miR-23a-3p, hsa-miR-1202, hsa-miR-493-3p, hsa-miR-2054, hsa-miR-7-1-3p, hsa-miR-136-3p, hsa-miR-7-2-3p, hsa-miR-491-3p, hsa-miR-376a-5p, hsa-miR-486-3p
